F-9_cell
Homo sapiens, Enrichr library Jensen TISSUES

Set type: genes or proteins expressed in a tissue or cell type
Resource: http://tissues.jensenlab.org/

Genes (23):
BDP1, CLDN6, EP300, FGF4, FOS, FUT4, GPAA1, HNF4A, HOXA5, HOXA7, JDP2, JUN, ODF2, PEBP4, PHC1, PIGK, RARS1, STRA8, TAF1A, TAF1C, TFDP1, VCL, ZFP42
